Organism: Rattus norvegicus
Source: Rat Genome Database disease ontology annotations
Evidence codes: ISO sequence orthology

Genes annotated directly (1):
- Eef2 (eukaryotic translation elongation factor 2): ISO from CTD; ISO from OMIM; ISO from ClinVar PMID:25741868

Disease: spinocerebellar ataxia 26
An autosomal dominant cerebellar ataxia that is characterized by slowly progressive ataxia and oculomotor abnormalities, has material basis in mutation in the EEF2 gene.
Identifier: DOID:0050975
Synonyms: SCA26; spinocerebellar ataxia type 26
Parent terms: is a autosomal dominant cerebellar ataxia
